GO term: Lsm2-8 complex
Species: Aspergillus nidulans FGSC A4
Database: Gene Ontology annotations
Description: A heteroheptameric, nuclear protein complex composed of Lsm2, Lsm3, Lsm4, Lsm5, Lsm6, Lsm7, and Lsm8, or orthologs thereof, that selectively binds to snRNAs, in particular U6 or U6atac snRNAs, and also to unspliced transcripts localized within the nucleus.
Identifier: GO:0120115
Parent terms: is a Sm-like protein family complex
Aspect: cellular component
Evidence codes: IBA biological aspect of ancestor; IEA electronic annotation

Genes annotated directly (4):
- LSM3: part of, IEA
- LSM4: part of, IEA
- ANIA_00767 (putative small nuclear ribonucleoprotein (LSM7)): part of, IEA
- LSM5: part of, IBA
